dilated cardiomyopathy 1II
Drosophila melanogaster, Alliance of Genome Resources disease annotations

A dilated cardiomyopathy that has material basis in mutation in the CRYAB gene on chromosome 11q23.

Identifier: DOID:0110450
Synonyms: CMD1II
Parent terms: is a autosomal dominant disease; is a dilated cardiomyopathy
Evidence codes: IEA electronic annotation

Associated genes (8):
- CG13133 (uncharacterized protein): implicated via orthology, IEA based on CRYAB (Hsa)
- CG4461 (uncharacterized protein): implicated via orthology, IEA based on CRYAB (Hsa)
- Hsp22 (Heat shock protein 22): implicated via orthology, IEA based on CRYAB (Hsa)
- Hsp23 (Heat shock protein 23): implicated via orthology, IEA based on CRYAB (Hsa)
- Hsp26 (Heat shock protein 26): implicated via orthology, IEA based on CRYAB (Hsa)
- Hsp67Ba (Heat shock gene 67Ba): implicated via orthology, IEA based on CRYAB (Hsa)
- Hsp67Bc (Heat shock gene 67Bc): implicated via orthology, IEA based on CRYAB (Hsa)
- l(2)efl (lethal (2) essential for life): implicated via orthology, IEA based on CRYAB (Hsa)
